Gene set: Bed nucleus of the anterior commissure
Species: Mus musculus
Database: Enrichr library Allen Brain Atlas
Set type: genes expressed above or below the brain average in a brain structure
Resource: http://www.brain-map.org/

Up-regulated or higher (450):
Tspan4 Itih3 Npb Golga5 Ppm1m Or4k5 Tmem89 Sub1 Gna14 Pcdh8 Xpo1 Calcr Rtn1 Postn C12ORF60 Tmem176a Zfhx3 ACSM2A Erap1 Get1 Sspo Epha3 Fermt1 Lmo1 Cpne2
Ddah1 Gnb3 Slc41a3 Tbx2 Hao2 Brd1 F2r Trps1 Gpx3 Zdbf2 Ovgp1 Cpxm1 Pyy Polk Tpo Tspan33 Pank2 Erp27 Musk Grb10 Ube2u Spag6 Peg10 Zbtb5 Tyrp1
Cartpt Gdpd3 Erbin Gpr101 Adgrg1 Sh2d7 Nts Gpx5 Rtp4 Slc2a1 Ccdc136 Plin4 Arhgap27 Mef2a Snx10 Ebf3 Clpp Gbx2 Nkd1 Arvcf Tmpo Tgfb2 Cep55 Pdgfra Rreb1
Cspp1 Shc1 Fam50a Lrfn5 Hoxa3 Gpr153 Ar Atg4a Runx2 Cd38 Galnt2 Tbc1d10c Dok2 Rtl5 Eeig1 OR7C1 Apobec4 Axin2 Sar1a Xirp2 Maob Snx6 Tril Thbs2 Hspa13
Unc5d Zcchc12 Adra2b Atxn7l3b Trpc4 Wsb1 Cyld Eps8l2 Dlk1 Esr1 A1bg Six3 Cd36 Tlr9 Ugt2b5 Sardh Gjd4 Ca9 Pou2f3 Ndst1 Aldh18a1 Vapb Tm7sf3 Adhfe1 Ddx55
Irf8 C16ORF52 Krtdap Tnfrsf14 Egfl8 Tmem150c Surf4 Apoa1 Ece2 Nenf Cdk5rap3 Ticam1 Cybb Trp73 Cimap1a Birc3 Rabif Map3k15 Aspm Coq8b Ednrb Gpx1 Neo1 Cdh4 Vamp2
Cfap65 Rhbdl3 Ergic2 Myo1a Csrp1 Gdpd2 Magel2 Lhx6 Or5i1 Pappa2 Armc10 Slc15a4 Ptch1 Tmem236 Rgs16 Necab1 Mzf1 Tm4sf20 Frmpd2 Cadm1 Mtch1 Marcksl1 Hmgb4 Hemgn Zfp423
Gal Lilrb4a Cnn2 Xpr1 Gad2 Cwh43 Rbbp6 Xirp1 Ccdc180 Lins1 Rorb Pecr Slc12a1 Klhl21 Zfp667 Kcnk16 Exoc3l2 Ppwd1 Rftn1 Il18rap C7ORF43 Spag7 Cop1 Penk Dusp4
Gpr22 Foxj1 Ddr1 Baiap3 Grk5 Amacr Apln Nr2f2 Atxn7 Lpcat1 C1qtnf7 Slc40a1 Zbtb10 KIAA1024L Glt6d1 Exosc6 Sox10 Trib3 Ptprh Gstm2 Plxdc2 Asb4 Hc Ngb Lama3
Nadsyn1 Igsf5 Slc6a3 C20ORF194 Spint2 Vwa3a Tspan15 Avil Dync2h1 Th Gpc3 Syt10 Ebf2 Entpd1 Pak3 Slc45a2 Tmem41a Oxt Prdm1 Fmnl3 Patl2 Susd2 Fam81b Zc3h12d Mpv17l2
Pigs Ccl25 Zmynd10 Kitl Fhl1 Pea15a Dct Rps6ka2 Dock10 Hoxa10 Cpsf4 Sntb2 Aqp2 Inpp4b Usp11 Syngr2 Fkbp10 Srd5a1 Ucn3 Jam3 Tpd52l1 Ecel1 Fah Pex7 Oprd1
Reg4 Rassf8 C15ORF26 Oit3 Spata18 Fgd3 Agbl2 Ctdp1 Zc3h12c Txndc2 Muc15 Pcsk2 Fbxo10 Mest Timp3 Casd1 Ednra Synpo2l Pak1ip1 Atp1b4 Lsm14b Txn1 Gnai2 Brdt Slc17a9
Cdhr4 Nmu Cdc42ep2 Mesp1 Prmt6 Fmo2 Prkg2 Pramel13 Zwint Ngfr C3ORF18 Pole Avp Tex22 Prmt2 Sema5a Adcy6 Cib4 Gsx1 Scn3a Plac8 Rfxank Ly6h Mcam Fam53c
Mlst8 Id4 Srpx2 Agl Tdrd1 Dsg4 Fap Ntrk1 Asb9 Sh3bgrl Zfp879 Zfyve26 Ascl1 Aldoc Dkk2 Mmp12 Cacna1g Grik1 Herc6 Odf1 Gabrg1 Kirrel3 Nell1 Opalin Col18a1
Nrp2 Cep152 Pdilt Phf13 Nck2 Slc25a13 Spef2 Tll2 Syt4 Sdc3 Eef1d Cdkn2c Tox3 Slc1a5 Scg2 Erg Dctd Hydin Fyb1 Cebpe Rcn1 Pam Hap1 S1pr3 Crb1
Pla2g3 Tmem215 Insrr C14ORF39 Gabrq Crybb1 L1cam Gja1 AW554918 Atxn1 Sema6a Wdr6 Neil1 Amigo2 Epha1 Srpx Cdkl4 Rxfp3 Ap4m1 Qpctl Clpb Prlr Serpine2 Calb2 Scn5a
Sh3gl3 Hoxa4 Map3k1 Grtp1 Gpr17 Nnat Mesd Aldh4a1 Pjvk Brip1 Zscan20 Pnoc Pgd Cd9 Epsti1 Cnga4 Arhgap23 C20ORF141 Cep295nl Snx31 Gc Dnajc13 Ect2 Ctnnb1 Arsk
Greb1 Gsto2 Hoxb8 Ntm C11ORF94 Prkcsh Myd88 Lrrc15 Plk5 Magohb Ltbp1 Dync2li1 Bex4 Mttp Spata19 Esr2 Mrps11 Gldn Sox2 Lgals12 Frat1 Tagln2 Epm2aip1 Spcs2 Oprm1

Down-regulated or lower (434):
A1cf, Abca5, Abcc10, Abo, Acadl, Acadsb, Acot1, Acot4, Actl7a, Acyp1, Adam21, Adam32, Adamts14, Agmat, Agxt2, Aifm1, Ambn, Angptl6, Anxa1, Aplnr, Arhgap15, Arl14, Arl6ip4, Arrdc2, Arsa,
Asb17, Asgr1, Atp23, Atp2a3, Atp4a, Atp5mc1, Atp6v1g1, Atp7b, B3galnt2, B3gnt4, Baiap2l1, Bfar, Bfsp1, Blzf1, Bmp5, Brcc3, Bub1, C11ORF84, C12ORF42, C15ORF48, C16ORF59, C16ORF72, C16ORF93, C1ql4, C1ra,
C2ORF54, C2ORF76, C2ORF80, C5ORF22, C8b, C8ORF58, Cad, Camk1d, Carns1, Cby2, Ccdc127, Ccdc70, Ccdc7a, Ccdc89, Ccna1, Cd164l2, Cd226, Cd40lg, Cd96, Cdkn2aip, Cdv3, Cela2a, Cenpw, Cfap57, Cfd,
Chchd1, Chchd5, Chpf, Ciapin1, Clcnka, Clrn1, Clvs2, Cmtm7, Commd1, Coq6, Coro1a, Cox10, Cpn2, Crppa, Crygs, Csf3, Csta1, CXORF21, Cyp2s1, Dab2ip, Dapl1, Dcaf17, Dcp2, Dcun1d1, Ddx20,
Ddx51, Ddx56, Depdc1a, Dlx5, Dmgdh, Dnd1, Dpagt1, Dpm3, Dram1, Dram2, Dtx2, Dtx3l, Duoxa2, Dvl3, Ecsit, Emilin2, Eml4, Epgn, Eppk1, Fam78a, Fbxo30, Fbxo43, Fbxo46, Fcer1a, Fcgbp,
Fdxacb1, Fdxr, Fgb, Fgf5, Fgg, Filip1l, Fitm2, Foxi1, Foxi2, Foxo4, Foxr2, Frmpd1, Gal3st4, Gcgr, Gfra4, Gle1, Glrx2, Gna13, Gna15, Gnmt, Gorab, Gpat3, Gphb5, Gpr119, Gpx6,
Gtpbp10, H2bc7, Haao, Harbi1, Hddc2, Hfm1, Hmgcll1, Hmox2, Hnrnph2, Hoga1, Hoxb9, Hoxc13, Hpgd, Hps6, Hspb6, Htr7, Hus1b, Hycc2, Idi1, Ift20, Ift70b, Igfn1, Il4i1, Insr, Ipmk,
Ipp, Irak3, Irf4, Irf9, Itih1, Itih4, Jrk, Kash5, Katna1, Kcnn1, Kctd14, KIAA0196, KIAA0586, Klc2, Klrg2, Krt1, Krt25, Krt82, Kyat1, Lactb, Larp6, Lig4, LOC100132146, Lrrc14b, Lrrc39,
Lrrcc1, Lrriq3, Lsg1, Lyrm1, Mageb5, Map3k13, Mapkapk3, Marchf10, Marchf2, Mblac2, Mcm9, Mcts1, Mep1b, Metrnl, Mettl15, Mex3a, Mex3c, Mfsd6l, Mgst3, Minpp1, Mme, Mob1b, Mob3a, Mob3c, Mospd1,
Mrps24, Mrps25, Msrb2, Mtfr1, Mtx1, Mylpf, Napepld, Nat1, Ncf1, Ndufs4, Nfic, Nkap, Nlrp12, Nmnat1, Nmrk2, Nobox, Notum, Nox3, Nr6a1, Nrn1l, Nsun5, Nudt5, Numa1, Nup155, Obscn,
Ocstamp, Or10s1, OR13C8, Or13d1, Or1n2, Or4d6, Or6b1, OR7C2, Osbpl7, Otud4, P2ry1, P4ha3, Parp16, pc, Pcdh9, Pdia5, Pdpn, Pdzd8, Peli2, Pggt1b, Phtf1, Pigc, Pigg, Pigw, Pin1,
Piwil4, Plau, Plekho1, Plk1, Pms2, Pno1, Pofut1, Ppp4r3b, Prdx4, Prox2, Prpf4, Prrg2, Prss38, Pter, Ptgir, Ptp4a2, PTPN20B, Pus10, Pxmp4, Rab2b, Rab34, Rab39a, Rabep2, Rara, Rasl11b,
Rbfa, Rbmx, Rbpms2, Pan2, REG1A, Rhobtb1, Ribc1, Rin3, Ripply2, Rit1, Rnf185, Rp1, Rpa1, Rtn4rl2, Rwdd4a, Rxfp4, Scfd2, Scgb1a1, Sclt1, Scnn1b, Scube3, Scx, Sdhaf4, Selenov, Sla,
Sertad3, Sgf29, Sh3tc1, SI, Siah3, Sirt3, Sirt6, Slc10a3, Slc10a6, Slc25a37, Slc25a46, Slc30a3, Slc36a3, Snx7, Sox21, Spam1, Spata21, Spata3, Spon2, Spry1, Srp19, St6gal1, Stab2, Stard13, Stard5,
Stk31, Sult2b1, Supt7l, Svil, Svopl, Sytl1, Tas2r139, TAS2R16, Tbc1d12, Tbx19, Tcf23, Tdrd9, Telo2, Tex101, Tgif2, Thap12, Thg1l, Tigd5, Tiparp, Tmem106a, Tmem135, Tmem139, Tmem140, Tmem217, Tmem218,
Tmem221, Tmem231, Tmem60, Tmem63b, Tmem87a, Tmprss11f, Tmprss6, Tmt1b, Tomm40l, Tpx2, Trappc1, Trdn, Trim54, Trim68, Trim72, Tsc22d2, Tsen2, Ttc22, Ttc23l, Tubal3, Txndc15, Txnl4a, Tyw1, Ube2d2a, Ube2f,
Ube2w, Ufm1, Umod, Unkl, Urb2, Utp14a, Vav2, Vegfd, Vma12, Vnn1, Vsig10, Vsig8, Vti1a, Wdfy2, Wdr62, Wnt1, Yod1, Zc3h8, Zc3hav1l, Zdhhc11, Zfat, Zfp2, Zfp217, Zfp277, Zfp326,
Zfp354a, Zfp382, Zfp672, Zfp69, Zg16, Zik1, ZNF174, ZNF627, ZNF705A
